Organism: Homo sapiens
Source: ChEA3 tissue library, muscle
Content: genes co-expressed with the factor in samples of this tissue

Co-expressed genes (300):
GSTA1, GUCA2B, CYP2W1, CELF3, CDHR5, PYY, MTND4P20, IHH, CHGA, SLC39A5, RP3-422G23.4, SLC13A2, PIRT, KIF12, GJB1, MOGAT2, EEF1A1P5, RP11-313I2.7, UBTFL2, VIL1, RP11-471N19.1, TRIM64DP, UBTFL3, UBTFL7, MT1H,
UBTFL5, ZNF735, MEP1A, CEACAM18, RP11-321E2.2, SSU72L6, RP11-432M8.12, DUXB, RFPL4AL1, TRIM49, AC079395.1, RP11-432M8.16, RP11-219H23.2, FABP1, RFPL4A, RPS17P11, RP11-554D14.5, OR4F15, PRAMEF4, RP11-63E5.1, RP11-321E2.10, RP11-440D17.2, IL22RA1, CUBN, UBTFL1,
GRIK3, PRAMEF27, USP29, PDZPH1P, ZNF679, SSU72L3, OR4A8, TRIM64B, CT476828.11, CT476828.22, PRAMEF32P, SSU72P6, TRIM49D2, RP11-88I21.1, FRG2FP, PRAMEF22, TRIM49D1, PRAMEF7, SPAG11A, PRAMEF2, CH17-223I5.1, CLDN2, MAMDC4, SNAI1P1, LINC03052,
CHST13, SSU72L2, PRAMEF35P, RP13-177J6.1, RP13-177J6.2, RP13-177J6.4, PRELID3BP6, DPPA3, PRAMEF10, FAM90A1, SSU72L1, TRIM53AP, FEM1AP3, RP11-366M4.19, SI, TRIM51FP, AMN, TRIM53BP, RP11-358N4.6, AC084121.17, ISX, RP11-432M8.20, RFPL4AP1, PRELID3BP4, PRAMEF29P,
SPMAP2, RP11-432M8.18, RP11-735A19.2, MBD3L3, RP11-432M8.9, RP11-72M10.7, RP11-321E2.6, PLEKHG7, RP11-321E2.11, ZSCAN5B, AC130360.7, PRELID3BP7, AC004870.5, PRAMEF11, NSG2, SSU72L4, ZNF354B, FOXO1B, MBD3L2, LEUTX, ASCL1, FRG2C, UGT2B17, KDM4E, FRG2EP,
RP11-432M8.15, HNRNPCL1, TRIM51HP, TRIM51G, AC020915.2, BIRC8, SLC5A7, DUX4, PRAMEF12, DDX4, OR4F14P, PRAMEF1, CTA-369K23.1, MTATP6P9, FAM90A23, DUXA, PRAMEF17, SSU72L5, RP11-1217F2.22, TUBB8P8, RP11-56P9.11, ALG1L15P, PRAMEF5, MYO1A, RP11-432M8.14,
AP000648.6, RP11-738O11.9, CHRM3, RP11-432M8.8, RP11-707M1.9, MTND4P8, MTND1P35, MISP, B3GALNT2P1, RP11-432M8.5, RP11-81M19.1, OSBPL9P2, CHORDC1, PRR20C, RP11-60C6.6, CTD-2353N24.1, FRG2, GLP2R, TRIM49B, BMP3, RP11-351I21.7, PRAMEF6, NRSN1, PRAMEF30P, ZNF217,
OR4A11P, RP11-432M8.13, PRAMEF14, RP11-432M8.11, RBFOX3, RBBP6, PRAMEF20, FRG2GP, CD5L, USP17L7, AQP12B, YTHDC1, FXYD3, CTC-512J14.5, OR4A16, CLEC17A, FAM90A15, DDC, CH17-223I5.10, KLHL15, OR2AD1P, H2BC2P, ALPG, RP11-1137G4.4, PRAMEF28P,
PRAMEF18, UBTFL6, RP11-107P7.1, UGT2A3, AP000648.3, PRR23D1, HNF4A, RPL7P35, RP11-440D17.6, TRIM51DP, RP11-60C6.5, TRIM48, ARC, OR10H1, ZNF280A, RP11-432M8.19, DBR1, EPHA6, UBQLN1P1, SLC6A3, PRR15L, FAM90A16, PRAMEF31P, ZSCAN5DP, PRSS58,
SNIP1, MBD3L5, RP11-358N4.5, TARM1, ZSCAN4, DNTT, RSRC2, TAF4B, RP11-432M8.10, RP11-72M10.2, HNRNPCL2, RGS2, OR52X1P, RP11-72M10.5, RP11-554D14.1, RPS7P2, ZNF705EP, RP11-529A4.5, TRIM53CP, CYP2C19, XRCC6P1, RFPL4B, TRIM51, INTS6, ELAVL4,
MTND2P21, ZNF551, FAXC, GAMTP2, FRG2B, PRR23D2, VCX3A, KRT18P65, LPP, HNF1A, CCDC187, HMGB3P23, NLRP4, PRR20A, PRR20B, PRR20D, PRR20E, C3orf70, CTC-278L1.1, FADS2B, SIAH1, ZSCAN5C, RP11-317P15.6, RP11-432M8.17, DEFB117,
EVPL, RP11-369J21.11, RP11-321E2.13, PRAMEF15, TMEM45B, AC073135.3, MAP2K4P1, PRAMEF8, FAM90A28P, MAB21L2, OR5AL1, DNAJA1, PNP, BRDTP1, DEFB119, ATP5PBP7, TRIML2, RP11-265D19.6, TRIM51BP, EXOSC10, MTCO2P32, RP11-358N4.3, CT476828.15, CT476828.7, CT476828.8

Transcription factor: PHOX2B (paired like homeobox 2B)
